# mitochondrial small ribosomal subunit

Organism: Gallus gallus
Source: Gene Ontology annotations
Aspect: cellular component
Evidence codes: IBA biological aspect of ancestor; IEA electronic annotation; ISS sequence or structural similarity

The smaller of the two subunits of a mitochondrial ribosome.

Genes annotated directly (4):
- MRPS17 (mitochondrial ribosomal protein S17): part of, IEA; IBA
- MRPS26 (mitochondrial ribosomal protein S26): part of, IEA; IBA
- MRPS6 (mitochondrial ribosomal protein S6): part of, ISS; IBA; IEA
- MRPS7 (mitochondrial ribosomal protein S7): part of, ISS; IBA; IEA

Genes annotated directly: part of, IBA (4):
- MRPS35 (mitochondrial ribosomal protein S35)
- TPD52 (tumor protein D52)
- MRPS9 (mitochondrial ribosomal protein S9)
- MRPS34 (mitochondrial ribosomal protein S34)

Genes annotated directly: part of, IBA; IEA (9):
MRPS16, MRPS5, MRPS14, MRPS18A, MRPS22, MRPS11, MRPS15, MRPS2, MRPS18C

Genes annotated directly: part of, IEA (5):
MRPS12, MRPS31, MRPL42, MRPS10, MRPS27

Identifier: GO:0005763
Synonyms: mitochondrial ribosomal small subunit complex; mitochondrial ribosomal SSU complex
Parent terms: is a organellar small ribosomal subunit; is a mitochondrial protein-containing complex; part of mitochondrial ribosome
